Organism: Macaca mulatta
Source: Gene Ontology annotations
Aspect: molecular function
Evidence codes: IBA biological aspect of ancestor; IEA electronic annotation

Genes annotated directly (4):
- CD38 (CD38 molecule): enables, IBA; IEA
- SARM1 (sterile alpha and TIR motif containing 1): enables, IEA
- BST1 (bone marrow stromal cell antigen 1): enables, IBA; IEA
- IL1RAP (interleukin 1 receptor accessory protein): enables, IEA

GO term: NAD+ nucleosidase activity, cyclic ADP-ribose generating
Catalysis of the reaction: NAD+ + H2O = ADP-D-ribose + nicotinamide + H+, in a two step reaction: first an ADP-ribosyl cyclase reaction to synthesise cyclic ADP-ribose, followed by a cyclic ADP-ribose hydrolase reaction to generate (linear) ADP-ribose.
Identifier: GO:0061809
Synonyms: ADP-ribosyl cyclase/cyclic ADP-ribose hydrolase
Parent terms: is a hydrolase activity, hydrolyzing N-glycosyl compounds
